Organism: Rattus norvegicus
Source: Alliance of Genome Resources disease annotations
Evidence codes: IEA electronic annotation

Associated genes (2):
- Cox6b1 (cytochrome c oxidase subunit 6B1): implicated via orthology, IEA based on COX6B1 (Hsa)
- LOC120103152 (cytochrome c oxidase subunit 6B1-like): implicated via orthology, IEA based on COX6B1 (Hsa)

Disease: mitochondrial complex IV deficiency nuclear type 7
A COX deficiency, benign infantile mitochondrial myopathy that has material basis in homozygous mutation in the COX6B1 gene on chromosome 19q13.12.
Identifier: DOID:0070494
Synonyms: MC4DN7
Parent terms: is a autosomal recessive disease; is a COX deficiency, benign infantile mitochondrial myopathy
